negative regulation of interleukin-12 production
Sus scrofa, Gene Ontology annotations

Any process that stops, prevents, or reduces the frequency, rate, or extent of interleukin-12 production.

Identifier: GO:0032695
Synonyms: down regulation of interleukin-12 production; down-regulation of interleukin-12 production; downregulation of interleukin-12 production; negative regulation of IL-12 production
Parent terms: is a negative regulation of cytokine production; is a regulation of interleukin-12 production
Regulates: negatively regulates interleukin-12 production
Aspect: biological process
Evidence codes: IBA biological aspect of ancestor; IEA electronic annotation; ISS sequence or structural similarity

Genes annotated directly (5):
- TIGIT (T cell immunoreceptor with Ig and ITIM domains): involved in, IBA; IEA
- SLAMF1 (signaling lymphocytic activation molecule family member 1): involved in, IEA
- ARRB2 (arrestin beta 2): involved in, IEA
- THBS1 (thrombospondin 1): involved in, IEA
- CMKLR1 (chemerin chemokine-like receptor 1): involved in, ISS; IEA
